ClinVar Gene-Phenotype Associations
Organism: Homo sapiens
Source: Harmonizome
SNP-phenotype associations curated by ClinVar users from various sources

CFAP298 (Ciliary dyskinesia, primary, 26)
SMAD6 (Aortic valve disease 2)
LIPH (Woolly hair, autosomal recessive 2, with or without hypotrichosis)
REN (Hyperuricemic nephropathy, familial juvenile, 2)
LHX3 (Pituitary hormone deficiency, combined 3)
ERCC6 (Cerebro-oculo-facio-skeletal syndrome; Cerebrooculofacioskeletal (COFS) syndrome is a rare genetic disorder, belonging to a family of diseases of DNA repair, characterized by a severe sensorineural involvement. (Orphanet Rare Disease Ontology, Orphanet_1466))
DTNA (Left ventricular noncompaction 1)
PMP22 (Charcot-Marie-Tooth disease, type IE)
ARX (epileptic encephalopathy, early infanitle, 1)
SELENON (Eichsfeld type congenital muscular dystrophy)
CDKN1C (Intrauterine growth retardation, metaphyseal dysplasia, adrenal hypoplasia congenita, and genital anomalies)
NHS (Nance-Horan syndrome)
GBA1 (Subacute neuronopathic Gaucher's disease)
CHST6 (Macular corneal dystrophy Type I)
MCFD2 (Factor v and factor viii, combined deficiency of, 2)
LEFTY2 (Left-right axis malformations)
PJVK (Deafness, autosomal recessive 59)
EPB42 (Spherocytosis type 5)
FAM111A (Gracile bone dysplasia; Osteocraniostenosis is a lethal skeletal dysplasia characterized by a cloverleaf skull anomaly, facial dysmorphism, limb shortness, splenic hypo/aplasia and radiological anomalies including thin tubular bones with flared metaphyses and deficient calvarial mineralization. (Orphanet Rare Disease Ontology, Orphanet_2763))
GATA6 (Atrioventricular septal defect 5)
WNT3 (Tetraamelia, autosomal recessive)
CLCN5 (Dent disease 1; A renal tubular transport disease that is characterized by tubular proteinuria, hypercalciuria, calcium nephrolithiasis, nephrocalcinosis and chronic kidney failure and has_material_basis_in X-linked recessive inheritance of mutations in the CLCN5 gene or OCRL1 gene. (Human Disease Ontology, DOID_0050699))
KCNJ2, SCN5A (Ventricular tachycardia)
IRX5 (Hypertelorism, severe, with midface prominence, myopia, mental retardation, and bone fragility)
OFD1 (Joubert syndrome 10)
CD247 (Immunodeficiency due to defect in cd3-zeta)
ALOXE3 (Autosomal recessive congenital ichthyosis 3)
CRPPA (MUSCULAR DYSTROPHY-DYSTROGLYCANOPATHY (LIMB-GIRDLE), TYPE C, 7)
TUBB (Cortical dysplasia, complex, with other brain malformations 6)
WNT4 (Mullerian aplasia and hyperandrogenism)
